GO term: ATP binding
Organism: Homo sapiens
Source: Gene Ontology annotations (part 1 of 2)
Aspect: molecular function
Evidence codes: EXP inferred from experiment; IBA biological aspect of ancestor; IC inferred by curator; IDA direct assay; IEA electronic annotation; IMP mutant phenotype; IPI physical interaction; ISS sequence or structural similarity; NAS non-traceable author statement; TAS traceable author statement
Binding to ATP, adenosine 5'-triphosphate, a universally important coenzyme and enzyme regulator.
Identifier: GO:0005524
Synonyms: Mg-ATP binding; MgATP binding
Parent terms: is a adenyl ribonucleotide binding; is a purine ribonucleoside triphosphate binding; is a anion binding

Genes annotated directly (259):
- ABCA1: enables, IDA PMID:11700048; IEA
- ABCA12: enables, NAS PMID:12697999; IEA
- ABCA2 (ATP binding cassette subfamily A member 2): enables, IDA PMID:15999530; IEA; ISS
- ABCA4: enables, TAS PMID:9054934; IEA
- ABCB1: enables, IDA PMID:28757552; IDA PMID:29371429; TAS PMID:3768958; IEA
- ABCB6: enables, IDA PMID:10837493; IDA PMID:27507172; IEA
- ABCB7: enables, TAS PMID:9621516; IEA
- ABCB8: enables, IDA PMID:31435016; IEA
- ABCB9: enables, IDA PMID:15863492; IEA
- ABCC5 (ATP binding cassette subfamily C member 5): enables, TAS PMID:9325169; IEA
- ABCC6: enables, IDA PMID:11880368; TAS PMID:8912525; IEA
- ABCC8: enables, TAS; IEA
- ABCD1: enables, IDA PMID:11248239; IDA PMID:16946495; IEA; IBA
- ABCD3: enables, IDA PMID:11248239; IEA; IBA
- ABCD4 (ATP binding cassette subfamily D member 4): enables, NAS PMID:9266848; IEA; IBA
- ABCF1 (ATP binding cassette subfamily F member 1): enables, IDA PMID:19570978; TAS PMID:9790762; IEA; IBA
- ABCG1: enables, IDA PMID:16702602; IEA
- ABCG5 (ATP binding cassette subfamily G member 5): contributes to, IDA PMID:16893193 | enables, IEA
- ABCG8 (ATP binding cassette subfamily G member 8): contributes to, IDA PMID:16893193 | enables, IEA
- ABL1: enables, IDA PMID:9144171; IEA
- ACLY: enables, TAS PMID:1371749
- ACTA1 (actin alpha 1, skeletal muscle): enables, TAS PMID:10508519
- ACTC1: enables, IDA PMID:16611632
- ACVR1: enables, IDA PMID:12065756; IEA
- ACVR1B: enables, IDA PMID:12065756; IEA
- ACVRL1: enables, IDA PMID:12065756; IEA
- AGAP2: enables, IDA PMID:11136977
- AKT1: enables, IC PMID:11994271; IDA PMID:16540465; IEA
- AKT2: enables, IDA PMID:16540465; IEA
- AKT3: enables, IDA PMID:16540465; IEA
- ATAD3A: enables, IMP PMID:20154147; IEA
- ATP10D (ATPase phospholipid transporting 10D (putative)): enables, NAS PMID:12532265; IEA
- ATP1A1: enables, IEA; ISS (occurs in kidney outer medulla cell; occurs in renal medulla); ISS
- ATP1A2: enables, IMP PMID:23954377; IEA
- ATP1A3: enables, NAS PMID:15260953; IEA
- ATP2B2: enables, IDA PMID:7929331; IEA
- ATP2C1: enables, IDA PMID:12707275; IDA PMID:16192278; IEA
- ATP5F1A: enables, IEA; ISS; IBA
- ATP5F1D: contributes to, NAS (part of proton-transporting ATP synthase complex) PMID:12539966
- ATP7A: enables, IDA PMID:19917612; TAS PMID:9817923; IEA
- ATP7B: enables, IDA PMID:15205462; IDA PMID:16567646; IEA
- BCKDK: enables, ISS; IEA
- BLM: enables, IDA PMID:24816114; IDA PMID:25901030; IEA
- BMPR1A: enables, IDA PMID:12065756; IEA
- BMPR1B: enables, IDA PMID:12065756; IEA
- BRSK1: enables, IC PMID:15150265; IEA
- BRSK2: enables, IDA PMID:14976552; IEA
- BTK: enables, TAS PMID:11913944; IEA
- CAPRIN1: enables, IDA PMID:34074792; IDA PMID:36040869
- CARS1: enables, IDA PMID:17303165; IEA
- CDC123: enables, IDA PMID:37507029
- CDC42BPA (CDC42 binding protein kinase alpha): enables, IDA PMID:9092543; IEA
- CDC42BPG (CDC42 binding protein kinase gamma): enables, IDA PMID:15194684; NAS PMID:9341881; IEA
- CDK11A: enables, IDA PMID:12501247; IEA
- CDK11B: enables, IDA PMID:12501247; IEA
- CDK6: enables, IDA PMID:9751050; IEA
- CDKL5: enables, IDA PMID:16935860; IEA
- CFTR: enables, TAS PMID:2475911; IEA
- CHD8: enables, IDA PMID:18378692; IEA
- CILK1: enables, IDA PMID:10699974; IEA
- CLP1: enables, TAS PMID:8896421; IEA
- CLPX: enables, IEA; ISS; IBA
- DAPK1: enables, IDA PMID:10629061; IEA
- DAPK2: enables, IDA PMID:10376525; IEA
- DAPK3: enables, IDA PMID:10356987; IEA
- DARS2 (aspartyl-tRNA synthetase 2, mitochondrial): enables, TAS PMID:15779907; IEA
- DGKZ: enables, TAS PMID:8626588
- DHX9: enables, IDA PMID:11416126; IEA
- DMC1: enables, TAS PMID:8602360; IEA
- DMPK: enables, IDA PMID:10913253; IEA
- DTYMK: enables, IDA PMID:12614151; IEA
- DYRK2: enables, IDA PMID:11311121; IEA
- DYRK3 (dual specificity tyrosine phosphorylation regulated kinase 3): enables, IDA PMID:10779429; IEA
- EIF2B2: enables, IDA PMID:11323413
- EIF4A3: enables, IDA PMID:10523622; IEA
- EIF4G1: enables, IDA (positively regulates RNA helicase activity; occurs in eukaryotic translation initiation factor 4F complex) PMID:25255371
- ENPP1: enables, IDA PMID:7830796
- EPB42 (erythrocyte membrane protein band 4.2): enables, TAS PMID:8608138
- EPHA10: enables, IDA PMID:34431498; IEA
- EPHB6: enables, IDA PMID:34431498; IEA
- ERCC6: enables, IDA PMID:12560492; IDA PMID:16107709; IEA
- ERN1: enables, IDA PMID:9637683; IEA
- ERN2: enables, IDA PMID:11175748; IEA
- FICD: enables, IDA PMID:25435325
- GALK1: enables, IDA PMID:12694189; IEA
- GCK: enables, IDA PMID:12941786; IDA PMID:16173921; IDA PMID:8446612; IEA
- GSS: enables, IDA PMID:10369661; IEA
- HACL1 (2-hydroxyacyl-CoA lyase 1): enables, IDA PMID:15644336
- HARS1: enables, IDA PMID:29235198; IEA
- HASPIN: enables, IDA PMID:11228240; IEA
- HNRNPU: enables, IDA PMID:28622508
- HSP90AA1: enables, IDA PMID:27353360; IEA; IBA
- HSP90AB1: enables, IMP PMID:10543959; IDA PMID:10811660; IEA; IBA
- HSPA1A: enables, IDA PMID:23921388; IEA
- HSPA1B: enables, IDA PMID:23921388; IEA
- HSPA4: enables, NAS PMID:8335910; IEA
- HSPA5: enables, IDA PMID:26655470; IEA
- HSPA8: enables, IDA PMID:23921388; IEA
- IDE: enables, IDA PMID:17613531; IEA
- IGHMBP2 (immunoglobulin mu DNA binding protein 2): enables, IDA PMID:19158098; IEA
- ILK: enables, IDA PMID:20005845; IDA PMID:21524996; IEA
- INSR: enables, IDA PMID:6849137; IEA
- IRAK3: enables, IDA PMID:10383454; IEA
- ITPR3: enables, IDA PMID:37898605
- KCNJ11: enables, IEA; ISS PMID:12860923
- KCNJ8 (potassium inwardly rectifying channel subfamily J member 8): enables, ISS; IEA
- KHK: enables, IDA PMID:19237742
- KIFC1: enables, NAS PMID:8276466; IEA
- KSR1: enables, IDA PMID:29433126; IEA
- LANCL2 (LanC like glutathione S-transferase 2): enables, NAS PMID:11762191
- LATS1: enables, IDA PMID:10518011; IEA
- LATS2: enables, IDA PMID:10871863; IEA
- LMTK2: enables, NAS PMID:12393858; IEA
- LONP1: enables, IDA PMID:14739292; IEA
- MAP3K20: enables, IDA PMID:11836244; IEA
- MAP3K5: enables, IDA PMID:17210579; IEA
- MAP3K6: enables, IDA PMID:9875215; IEA
- MAP4K1: enables, IDA PMID:8824585; IEA
- MAP4K2: enables, IDA PMID:11784851; IEA
- MAP4K3: enables, IDA PMID:9275185; IEA
- MAP4K4: enables, IDA PMID:9890973; IEA
- MAP4K5: enables, IDA PMID:9038372; IEA
- MARK1: enables, IDA PMID:14976552; IEA
- MARK2: enables, IDA PMID:14976552; IEA
- MARK4: enables, NAS PMID:15009667; IEA
- MCM6 (minichromosome maintenance complex component 6): enables, NAS PMID:9286856; IEA
- MKNK1 (MAPK interacting serine/threonine kinase 1): enables, IDA PMID:9155018; IEA
- MKNK2 (MAPK interacting serine/threonine kinase 2): enables, IDA PMID:11463832; IEA
- MLKL: enables, IDA PMID:24219132; IEA
- MORC2: enables, IDA PMID:29440755
- MOV10L1: enables, TAS PMID:11839499
- MSH2: contributes to, IDA PMID:15105434 | enables, IEA
- MSH6: contributes to, IDA PMID:15105434 | enables, IEA
- MTHFD1L: enables, IDA PMID:16171773; IEA
- MTHFS: enables, IDA PMID:19738041
- MTPAP: enables, IDA PMID:21292163
- MTREX: enables, IDA PMID:29844170; IDA PMID:31358741; IEA
- MYH10: enables, IDA PMID:15845534; NAS PMID:7782316; IEA
- MYH8: enables, IMP PMID:17041932; IEA
- MYH9: enables, IDA PMID:15065866; IDA PMID:15845534; IEA
- MYO18A: enables, IDA PMID:23990465; IEA
- MYO1B: enables, IMP PMID:21666684; IEA; ISS
- MYO1F: enables, NAS PMID:9119401; IEA
- MYO9B (myosin IXB): enables, IDA PMID:16338935; IEA; IBA
- N4BP2: enables, IDA PMID:12730195
- NAIP: enables, IMP PMID:21371431
- NDUFA13: enables, NAS PMID:10924506
- NEK11: enables, IDA PMID:15161910; IEA
- NEK6 (NIMA related kinase 6): enables, IDA PMID:14563848; IEA
- NIM1K: enables, IDA PMID:15733851; IEA
- NLRC4: enables, IDA PMID:15882992
- NLRP1: enables, IDA PMID:15212762; IDA PMID:33243852
- NLRP3: enables, IDA PMID:17483456; IDA PMID:36442502
- NOL9: enables, TAS PMID:21063389
- NT5C2: enables, IDA PMID:21396942
- NUAK2: enables, IDA PMID:14976552; IEA
- NVL: enables, IMP PMID:22226966; TAS PMID:9286697; IEA
- OAS1: enables, TAS PMID:21142819
- OAS2: enables, IMP PMID:10464285
- OAS3: enables, IDA PMID:9880533
- OLA1: enables, IDA PMID:17430889; IEA
- OXSR1: enables, IDA PMID:14707132; IEA
- P2RX2: enables, NAS PMID:17895406; IEA
- P2RX3 (purinergic receptor P2X 3): enables, NAS PMID:17895406; IDA PMID:27626375; IEA
- P2RX4: enables, IC PMID:11606481; IEA
- P2RX5: enables, NAS PMID:17895406; IEA
- P2RX6: enables, NAS PMID:12088286; IEA
- P2RX7 (purinergic receptor P2X 7): enables, IC PMID:9038151; IEA
- P2RY1: enables, IMP PMID:25822790; IBA; IEA
- PANK3: enables, IDA PMID:20797618; IDA PMID:27555321; IDA PMID:30927326; IEA
- PC: enables, TAS PMID:8048912; IEA
- PDK2: enables, IDA PMID:16401071
- PDK3: enables, IDA PMID:15861126
- PDK4: enables, IDA PMID:18658136
- PDXK (pyridoxal kinase): enables, IDA PMID:16600635; IDA PMID:17766369
- PEX1: enables, IMP PMID:16854980; IEA
- PEX6: enables, IMP PMID:16854980; IEA
- PFKL: enables, IDA PMID:8780720; IEA
- PFKM: enables, IDA PMID:8780720; IEA
- PGK1: enables, ISS; IBA
- PGK2: enables, ISS; IBA
- PI4K2A (phosphatidylinositol 4-kinase type 2 alpha): enables, IDA PMID:24675427
- PIF1: enables, IDA PMID:16522649; IEA
- PIM1: enables, IDA PMID:1825810; IEA
- PINK1: enables, IDA PMID:14607334; IEA
- PIP4K2B: enables, IDA PMID:26774281
- PLK1: enables, IMP PMID:17461553; IEA
- PMVK: enables, IDA PMID:16519518
- PNKP: enables, NAS PMID:10446192
- PNPLA8: enables, NAS PMID:10744668
- PPIP5K2: enables, IDA PMID:22119861
- PPP5C: enables, IDA PMID:23184943
- PRKACB: enables, IDA PMID:12420224; IEA
- PRKAG1: enables, ISS; IEA
- PRKAG2: enables, IDA PMID:15877279
- PRKCI: enables, TAS PMID:8226978; IEA
- PRPS1 (phosphoribosyl pyrophosphate synthetase 1): enables, IDA PMID:16939420
- PTPA (protein phosphatase 2 phosphatase activator): enables, IDA PMID:16916641
- PYGL: enables, IDA PMID:10949035
- RAD51: enables, IDA PMID:16428451; IEA
- RFC1 (replication factor C subunit 1): enables, TAS PMID:8248204; IEA
- RFC2: enables, TAS PMID:1313560; IEA
- RHOBTB3: enables, IDA PMID:19490898
- RICTOR: enables, IDA PMID:33158864
- RPS6KA4: enables, IDA PMID:9792677; IEA
- RPS6KA5 (ribosomal protein S6 kinase A5): enables, IDA PMID:9687510; IEA
- RTEL1: enables, IMP PMID:18957201; IEA; IBA
- RUNX3: enables, NAS PMID:7835892; IEA
- SARS2: enables, IEA; ISS PMID:10764807
- SEPHS1: enables, TAS PMID:7665581; IEA
- SIK1: enables, IDA PMID:14976552; IEA; ISS
- SIK2: enables, IDA PMID:14976552; IEA
- SIK3: enables, IDA PMID:14976552; IEA
- SLC12A4: enables, IDA PMID:34031912
- SMARCA5: enables, IDA PMID:12972596; IEA
- SMC4 (structural maintenance of chromosomes 4): enables, TAS PMID:11136719; IEA
- SNRK: enables, IDA PMID:12234663; IEA
- SPHK1: enables, IDA PMID:12393916
- SRPK1 (SRSF protein kinase 1): enables, IDA PMID:11509566; IEA
- SRPK2: enables, IDA PMID:9472028; IEA
- SRR: enables, IDA PMID:20106978; ISS; IBA; IEA
- STK11: enables, IDA PMID:12805220; IEA
- STK17A: enables, IDA PMID:9786912; IEA
- STK17B: enables, IDA PMID:9786912; IEA
- STK26: enables, IDA PMID:11641781; IEA
- STK3: enables, IDA PMID:8566796; IEA
- STK36: enables, TAS PMID:10806483; IEA
- STK38: enables, IDA PMID:12493777; IEA
- STK38L: enables, IDA PMID:15067004; IEA
- STK4: enables, IDA PMID:8566796; IEA
- SYN1: enables, TAS PMID:15217342; IEA
- SYN2: enables, TAS PMID:15217342; IEA
- SYN3: enables, TAS PMID:15217342; IEA
- TAOK1: enables, NAS PMID:14517247; IEA
- TAP1: enables, IDA PMID:11133832; IMP PMID:15793001; IDA PMID:7673167; IEA
- TAP2: enables, IMP PMID:15793001; IDA PMID:7673167; IEA
- TARS1: enables, IMP PMID:25824639; IEA
- TBCK: enables, NAS PMID:12471243; IEA
- TDG: enables, IDA PMID:11889051
- TGFBR1: enables, IDA PMID:12065756; IEA
- THG1L: enables, IDA PMID:21059936
- TLK1 (tousled like kinase 1): enables, IDA PMID:12660173; IEA
- TLK2 (tousled like kinase 2): enables, IDA PMID:12660173; IEA
- TNK1: enables, IDA PMID:10873601; IEA
- TOP1 (DNA topoisomerase I): enables, IMP PMID:8631793; IMP PMID:9611241
- TRIP13: enables, NAS PMID:9223484; IEA
- TRNT1: enables, TAS PMID:11504732
- TSSK1B: enables, IDA PMID:15733851; IEA
- TSSK4: enables, IDA PMID:15964553; IEA; ISS
- TSSK6: enables, IDA PMID:15870294; IEA
- TWF1 (twinfilin actin binding protein 1): enables, IDA PMID:10406962
- TWF2: enables, IDA PMID:10406962
- UBA2: enables, IMP PMID:15660128
- UHMK1: enables, IDA PMID:12093740; IEA
- ULK4 (unc-51 like kinase 4): enables, IDA PMID:31841327; IDA PMID:32814032; IEA
- VPS4A (vacuolar protein sorting 4 homolog A): enables, IMP PMID:10637304; IEA
- WNK1: enables, IDA PMID:10660600; IEA
- YARS2 (tyrosyl-tRNA synthetase 2): enables, TAS PMID:15779907; IEA
- ZAP70: enables, NAS PMID:1423621; IEA

Genes annotated directly: enables, IEA (857):
ACOT12, SLC22A5, ABCC2, PBK, KIF13B, DDX10, PAN3, CDK1, STK32C, CDKL2, ATAD2B, DDX3Y, SBK2, DDX46, CENPE, ALDH18A1, DHX16, MYO15B, DDX24, CSNK2A2, CHD2, PRKCE, RARS1, AAK1, DDX19B,
DNAH6, RAD51C, MKKS, PHKG2, CARS2, KIF23, DYRK4, IARS1, PDGFRA, A0AB56IDB0, VRK2, MLH1, TESK2, KIF18B, TTBK2, PRKCG, PFKFB3, ITK, MAST3, TDRD9, MCM3, HIPK1, IPPK, SMCHD1, KIF3B,
WARS1, PANK4, DHX29, NEK3, CAMK2B, TK1, JAK2, RAD51B, OBSCN, ABCC12, BRIP1, MYO1D, FLT1, TRPM7, STK24, ATAD3C, UBE4B, RAF1, KIF12, CDK18, ERCC6L2, MSH3, CDKL4, DDX39A, KIF13A,
PLK2, NEK4, PANK2, RPS6KB1, DCLK1, SLK, HSPA7, INSRR, ALPK2, SMARCA1, RUVBL1, PRKD1, MYO19, TXK, RPS6KA6, PRP4K, DNAH5, NAT10, PAK2, TESK1, TPK1, DHX33, MYO16, MAT1A, CDK12,
AK4, SGK1, MAPK13, CSNK1E, DDR1, DDX55, DCK, KIF20A, FARSB, CLK1, STK40, MELK, DHX37, PRKD2, MAP3K1, VCP, RIMKLA, PAK5, XRCC3, ATP11C, MAPKAPK2, KIF3A, MAP3K10, VARS2, BRAF,
MAPK14, ATP2B4, MCM7, PRKG1, KIF3C, CMPK1, SMC1A, SUCLG2, MYH7B, AARSD1, SMC1B, PLK5, FPGS, ASCC3, RPS6KA1, CAMK2D, FES, CDK8, ABCA5, PLK3, LMTK1, KIF7, MYH4, ERBB4, EPRS1,
LRRK1, DDX47, HIPK3, RNGTT, CAMK2A, ATP8B2, VWA8, KIF25, ABCG2, CCT8L2, SLC22A4, UCK2, NRBP2, MAPK8, CAMKV, RSKR, CARNS1, GRK6, UPF1, ERCC6L, MAP3K3, CDK15, SPG7, HIPK4, PKN2,
PNCK, LARS2, LTK, SHPRH, HARS2, MYH7, ERBB3, RAD54L, SPAST, RFC4, STRADA, SCYL2, CHEK2, CSF1R, ATP10B, DNAJA3, VRK1, XRCC2, POMK, TEC, PMS2, DDX21, CCT2, NEK9, ATP2B3,
ATP2A3, FGFR1, RUVBL2, MAPK9, ATP13A4, AFG2A, MYO1H, AK9, MDN1, NRBP1, DRC11L, MAP2K5, PSMC6, PDPK2P, PFKP, HELLS, DCAKD, AURKA, CHD9, ATP2C2, TOR4A, NUBP1, CSNK1G1, MYO5B, ABCA8,
DCLK2, FLT3, ABL2, MAPK1, PRKCA, ATP4A, HSP90AA5P, MYO3A, TCP1, BMX, DDX19A, ABCC9, MARS2, NEK10, DNAH2, TDRD12, POLQ, MAP3K14, ROR2, CLK4, MYLK2, KIF21A, MAP3K7, KIF5A, CHEK1,
MCM5, PRKACA, NADSYN1, MSH4, CHD6, ORC1, MAP3K2, DDX52, RPS6KA2, ATAD5, CSNK1D, ATAD1, IRAK4, MAPK15, PRKCD, RECQL4, AK1, KIF26A, EPHA4, FARSA, ITM2C, PTK2, GSK3A, MYO1E, HCK,
DDX27, KIF1C, STYK1, DDX4, AARS2, RIPK1, HKDC1, MST1R, PDGFRB, SMARCAL1, TP53RK, SWAP70, P2RX1, PKN3, ATP13A2, PANK1, DNAH14, ATP9A, MYO15A, PCCA, NUBPL, DHX58, GRK4, MYLK4, NAV3,
PIM3, AMHR2, RIOK2, KIF16B, FLT4, MAPK11, ARAF, MYH6, TRPM4, SKIC2, SBK3, MYO6, EPHA2, CDK13, AK4P3, CCT7, RAD51D, ITPK1, TOR3A, MYO3B, MAP3K21, CCT6A, CHTF18, RIPK4, NUBP2,
PRKAA1, MAP2K1, STARD9, FGFR4, SGK2, NTRK1, PSMC3, CSK, IARS2, RARS2, KIF24, HSPD1, ABCC3, AARS1, RECQL, ANKK1, MCMDC2, ABCB5, DDR2, PFKFB2, ATP12A, RPS6KA3, FBH1, YTHDC2, CHD5,
AK5, SRMS, NME7, DNAH8, RBKS, MAPK6, DDX23, STK16, EIF2AK2, PAK6, MAPK3, TRPM6, CCT6B, LRRK2, ATP9B, SUPV3L1, CPS1, IKBKB, CDK14, TYRO3, CIT, DNAH7, DDX53, DDX28, NEK2,
PSMC5, DNAH12, DNAJA2, ABCC4, IRAK2, ACACA, DYRK1B, KIF9, COASY, PAPSS1, HUNK, YES1, CHD1, TAOK2, DDX41, EPHA6, IKBKE, BCS1L, FGFR3, VARS1, MYLK, ALPK3, TTBK1, ATP6V1A, MAP2K6,
CAMKK2, ABCC1, TOP2B, DGUOK, PARS2, TNNI3K, ATP5F1B, MASTL, FARS2, RAD54B, ATP8A1, PLK4, ATP13A1, MYH15, SCYL3, CDK16, KIF6, RUNX1, DYNC1H1, CDK17, RPS6KC1, TNK2, RAD54L2, VPS4B, GRK3
